Sulfitobacter sp. NAS-14.1: curated Gene Ontology annotations
Source: UniProt-GOA
Evidence codes: ISS sequence or structural similarity

periplasmic space (cellular component, GO:0042597)
- NAS141_03721 (Solute-binding protein NAS141_03721): located in, ISS
